Organism: Arabidopsis thaliana
Source: Gene Ontology annotations
Aspect: molecular function
Evidence codes: IBA biological aspect of ancestor; IEA electronic annotation; IMP mutant phenotype

Genes annotated directly (4):
- GGT1: enables, IEA; IBA
- GGT2 (gamma-glutamyl transpeptidase 2): enables, IEA; IBA
- GGT3 (gamma-glutamyl transpeptidase 3): enables, IEA
- GGT4 (gamma-glutamyl transpeptidase 4): enables, IMP PMID:17561001; IEA; IBA

GO term: glutathione gamma-glutamate hydrolase
Catalysis of the reaction: glutathione + H2O = L-cysteinylglycine + L-glutamate.
Identifier: GO:0036374
Synonyms: glutathione hydrolase activity
Parent terms: is a omega peptidase activity; is a threonine-type peptidase activity
